Presynaptic nicotinic acetylcholine receptors
Rattus norvegicus, Reactome, Enrichment Map gene sets

Identifier: R-RNO-622323.1
Note: members projected from human orthologs

Genes (12):
- Chrna4 (cholinergic receptor nicotinic alpha 4 subunit)
- Chrna5 (cholinergic receptor nicotinic alpha 5 subunit)
- Chrna1 (cholinergic receptor nicotinic alpha 1 subunit)
- Chrnb3 (cholinergic receptor nicotinic beta 3 subunit)
- Chrna3 (cholinergic receptor nicotinic alpha 3 subunit)
- Chrnd (cholinergic receptor nicotinic delta subunit)
- Chrne (cholinergic receptor nicotinic epsilon subunit)
- Chrng (cholinergic receptor nicotinic gamma subunit)
- Chrnb2 (cholinergic receptor nicotinic beta 2 subunit)
- Chrnb4 (cholinergic receptor nicotinic beta 4 subunit)
- Chrna2 (cholinergic receptor nicotinic alpha 2 subunit)
- Chrna6 (cholinergic receptor nicotinic alpha 6 subunit)
